Putative SCN neuron, Eye
Mus musculus, CellMarker 2.0

Cell Ontology: CL:0000540
Papers: Single-cell transcriptomics of suprachiasmatic nuclei reveal a Prokineticin-driven circadian network. The EMBO journal 2021 (PMID 34487375)
Tissue: Eye
Condition: normal

Marker genes (2):
- Avp (arginine vasopressin): review (PMID 34487375)
- Nms (neuromedin S): review (PMID 34487375)
